Bladder-capillary endothelial cell
Homo sapiens, Harmonizome dataset Tabula Sapiens Gene-Cell Associations

capillary endothelial cell from bladder associated with CL_0002144 (Tabula Sapiens)

Set type: cell type
Association: gene-cell type associations by differential expression of gene across cell types
Measurement: gene expression by RNA-seq

Genes (100):
RND1, TTN, PRPS2, TPM1, ABCA3, PEBP4, HACD1, IGFBP3, MYOM1, EHHADH, FXYD2, CUBN, SLC8A1, CSTB, TSPAN2, RAB11FIP3, GATM, TCAP, POPDC1, TMEM178A, MMP15, NEBL, LDB3, SLC25A4, PBLD,
ADGRB2, SFTA2, ABCG2, CNFN, LAPTM4B, AK4, PKIA, OBSCN, FLNC, DOK4, NAV1, AKR1B1, GSTM3, CRYAB, EMC10, PFKP, FILIP1, TMEM88, IMPG2, CLIC3, ALDH1B1, LPCAT1, HRC, APOLD1, PHYHIPL,
CMBL, RBM24, CLDN5, LRRK2, RBPMS2, ISYNA1, CRYL1, SLC16A4, GCHFR, NKX3-1, PPP1R12B, ENPP2, NES, CSF3, RNF152, FADS2, ITGA8, SERPINE2, FDX1, TMOD1, WNT5B, SLC4A4, FN1, SERPINE1, HOPX,
FGF18, ALDH4A1, GUCA1B, DGKI, SOX12, LRRC49, DUOX1, MDH1, DACT3, SC5D, PRSS27, SLC16A9, ECHDC3, DNAJC6, RAMP1, MUC1, NOTCH4, GIPC2, F8, FRMD3, PDLIM5, NEXN, PCDH7, NAT14, TET1
